Organism: Danio rerio
Source: FishEnrichr library GO Biological Process 2018
Set type: genes annotated to a Gene Ontology biological process

Genes (10):
aktip, cln3, cln6b, vps11, vps18, fhip1b, hook1, clvs2, gnptab, cln6a

Set: lytic vacuole organization (GO:0080171)
